Joubert syndrome 25
Xenopus laevis, Alliance of Genome Resources disease annotations

A Joubert syndrome characterized by delayed psychomotor development, oculomotor apraxia, and molar tooth sign on brain MRI that has material basis in homozygous or compound heterozygous mutation in the CEP104 gene on chromosome 1p36.

Identifier: DOID:0110994
Synonyms: JBTS25
Parent terms: is a Joubert syndrome
Evidence codes: IEA electronic annotation

Associated genes (2):
- cep104.L (centrosomal protein 104kDa L homeolog): implicated via orthology, IEA based on CEP104 (Hsa)
- cep104.S (centrosomal protein 104kDa S homeolog): implicated via orthology, IEA based on CEP104 (Hsa)
